GO term: negative regulation of apoptotic process involved in development
Species: Caenorhabditis elegans
Database: Gene Ontology annotations
Description: Any process that stops, prevents or reduces the frequency, rate or extent of apoptotic process involved in development.
Identifier: GO:1904746
Synonyms: down regulation of apoptotic cell death involved in anatomical structure development; down regulation of apoptotic cell death involved in development of an anatomical structure; down regulation of apoptotic process involved in anatomical structure development; down regulation of apoptotic process involved in development; down regulation of apoptotic process involved in development of an anatomical structure; down regulation of apoptotic programmed cell death involved in anatomical structure development
Parent terms: is a negative regulation of apoptotic process; is a negative regulation of developmental process; is a regulation of apoptotic process involved in development
Regulates: negatively regulates apoptotic process involved in development
Aspect: biological process
Evidence codes: IGI genetic interaction; IMP mutant phenotype

Genes annotated directly (3):
- csp-3 (Non-catalytic caspase homolog csp-3): involved in, IMP PMID:18776901
- pig-1 (Maternal embryonic leucine zipper kinase): involved in, IGI with ced-4 (happens during embryo development) PMID:22801495; IGI with ced-9 (happens during embryo development) PMID:22801495; IGI with ced-3 (happens during embryo development) PMID:22801495
- strd-1 (STE20-related kinase adapter protein strd-1): involved in, IGI with ced-3 PMID:22801495
